DNA strand elongation involved in DNA replication
Xenopus laevis, Gene Ontology annotations

The process in which an existing DNA strand is extended by activities including the addition of nucleotides to the 3' end of the strand, complementary to an existing template, as part of DNA replication.

Identifier: GO:0006271
Synonyms: DNA replication elongation
Parent terms: is a DNA strand elongation; part of DNA-templated DNA replication
Child terms with annotated genes: leading strand elongation (1); lagging strand elongation (2)
Aspect: biological process
Evidence codes: IEA electronic annotation; IMP mutant phenotype; ISS sequence or structural similarity

Genes annotated directly (2):
- pola1.S (polymerase (DNA directed), alpha 1, catalytic subunit S homeolog): acts upstream of or within, ISS
- rfc3.L (replication factor C subunit 3 L homeolog): acts upstream of or within, IEA

Shown not to apply (1):
- topbp1.L (DNA topoisomerase II binding protein 1 L homeolog): acts upstream of or within, IMP PMID:12438414; IMP PMID:12743046

Further genes annotated to more specific terms (1):
- dna2.S (DNA replication helicase/nuclease 2 S homeolog)
